AMP catabolic process
Canis lupus familiaris, Gene Ontology annotations

The chemical reactions and pathways resulting in the breakdown of AMP, adenosine monophosphate.

Identifier: GO:0006196
Synonyms: AMP breakdown; AMP catabolism; AMP degradation
Parent terms: is a purine ribonucleotide catabolic process; is a purine ribonucleoside monophosphate catabolic process; is a AMP metabolic process
Aspect: biological process
Evidence codes: IBA biological aspect of ancestor; IEA electronic annotation

Genes annotated directly (1):
- NT5E (5'-nucleotidase ecto): involved in, IBA; IEA

Genes annotated directly: involved in, IEA (5):
- ADA (adenosine deaminase)
- NT5C1A (5'-nucleotidase, cytosolic IA)
- NT5C1B (5'-nucleotidase, cytosolic IB)
- XDH (xanthine dehydrogenase)
- URAD (ureidoimidazoline (2-oxo-4-hydroxy-4-carboxy-5-) decarboxylase)
